# MAZ (MYC associated zinc finger protein) (part 4 of 7)

Organism: Homo sapiens
Source: GTRD 20.06
Method: at least one ChIP-seq meta-cluster of the factor in the promoter, -1000 to +100 bp from the transcription start site

Bound genes, continued:
ENSG00000271380 ENSG00000271437 ENSG00000271474 ENSG00000271483 ENSG00000271494 ENSG00000271538 ENSG00000271576 ENSG00000271578 ENSG00000271606 ENSG00000271608 ENSG00000271609 ENSG00000271621 ENSG00000271625 ENSG00000271680 ENSG00000271707 ENSG00000271714 ENSG00000271727 ENSG00000271741 ENSG00000271784 ENSG00000271793 ENSG00000271853 ENSG00000271855 ENSG00000271857 ENSG00000271880 ENSG00000271888
ENSG00000271889 ENSG00000271938 ENSG00000271943 ENSG00000271949 ENSG00000271991 ENSG00000272021 ENSG00000272053 ENSG00000272057 ENSG00000272068 ENSG00000272081 ENSG00000272086 ENSG00000272104 ENSG00000272139 ENSG00000272145 ENSG00000272146 ENSG00000272162 ENSG00000272172 ENSG00000272180 ENSG00000272205 ENSG00000272250 ENSG00000272259 ENSG00000272269 ENSG00000272273 ENSG00000272274 ENSG00000272277
ENSG00000272297 ENSG00000272384 ENSG00000272389 ENSG00000272410 ENSG00000272431 ENSG00000272438 ENSG00000272459 ENSG00000272502 ENSG00000272523 ENSG00000272524 ENSG00000272525 ENSG00000272556 ENSG00000272562 ENSG00000272617 ENSG00000272645 ENSG00000272647 ENSG00000272657 ENSG00000272661 ENSG00000272662 ENSG00000272663 ENSG00000272677 ENSG00000272679 ENSG00000272692 ENSG00000272710 ENSG00000272721
ENSG00000272734 ENSG00000272741 ENSG00000272752 ENSG00000272762 ENSG00000272772 ENSG00000272801 ENSG00000272822 ENSG00000272853 ENSG00000272869 ENSG00000272888 ENSG00000272894 ENSG00000272896 ENSG00000272897 ENSG00000272916 ENSG00000272921 ENSG00000272931 ENSG00000272933 ENSG00000272967 ENSG00000272969 ENSG00000272980 ENSG00000272994 ENSG00000273004 ENSG00000273015 ENSG00000273025 ENSG00000273046
ENSG00000273049 ENSG00000273062 ENSG00000273066 ENSG00000273106 ENSG00000273112 ENSG00000273129 ENSG00000273154 ENSG00000273155 ENSG00000273179 ENSG00000273184 ENSG00000273189 ENSG00000273217 ENSG00000273244 ENSG00000273249 ENSG00000273269 ENSG00000273270 ENSG00000273297 ENSG00000273340 ENSG00000273341 ENSG00000273345 ENSG00000273352 ENSG00000273398 ENSG00000273432 ENSG00000273433 ENSG00000273537
ENSG00000273571 ENSG00000273596 ENSG00000273677 ENSG00000273724 ENSG00000273734 ENSG00000273750 ENSG00000273784 ENSG00000273796 ENSG00000273812 ENSG00000273933 ENSG00000273961 ENSG00000274020 ENSG00000274059 ENSG00000274086 ENSG00000274212 ENSG00000274235 ENSG00000274259 ENSG00000274269 ENSG00000274293 ENSG00000274322 ENSG00000274396 ENSG00000274430 ENSG00000274471 ENSG00000274491 ENSG00000274551
ENSG00000274605 ENSG00000274647 ENSG00000274702 ENSG00000274760 ENSG00000274769 ENSG00000274775 ENSG00000274798 ENSG00000274864 ENSG00000274874 ENSG00000274879 ENSG00000274892 ENSG00000274915 ENSG00000274922 ENSG00000275015 ENSG00000275038 ENSG00000275054 ENSG00000275069 ENSG00000275198 ENSG00000275294 ENSG00000275437 ENSG00000275547 ENSG00000275550 ENSG00000275559 ENSG00000275589 ENSG00000275613
ENSG00000275630 ENSG00000275645 ENSG00000275646 ENSG00000275674 ENSG00000275675 ENSG00000275693 ENSG00000275811 ENSG00000275919 ENSG00000275939 ENSG00000275942 ENSG00000275945 ENSG00000275956 ENSG00000276019 ENSG00000276064 ENSG00000276087 ENSG00000276089 ENSG00000276100 ENSG00000276116 ENSG00000276210 ENSG00000276229 ENSG00000276302 ENSG00000276386 ENSG00000276496 ENSG00000276520 ENSG00000276609
ENSG00000276670 ENSG00000276680 ENSG00000276718 ENSG00000276758 ENSG00000276771 ENSG00000276784 ENSG00000276828 ENSG00000276958 ENSG00000276991 ENSG00000277108 ENSG00000277129 ENSG00000277142 ENSG00000277188 ENSG00000277206 ENSG00000277422 ENSG00000277426 ENSG00000277427 ENSG00000277444 ENSG00000277460 ENSG00000277466 ENSG00000277479 ENSG00000277496 ENSG00000277502 ENSG00000277511 ENSG00000277524
ENSG00000277542 ENSG00000277602 ENSG00000277672 ENSG00000277694 ENSG00000277782 ENSG00000277809 ENSG00000277828 ENSG00000277830 ENSG00000277867 ENSG00000277916 ENSG00000277922 ENSG00000277941 ENSG00000277967 ENSG00000277981 ENSG00000278009 ENSG00000278013 ENSG00000278040 ENSG00000278045 ENSG00000278050 ENSG00000278055 ENSG00000278106 ENSG00000278130 ENSG00000278144 ENSG00000278181 ENSG00000278215
ENSG00000278234 ENSG00000278237 ENSG00000278324 ENSG00000278330 ENSG00000278334 ENSG00000278404 ENSG00000278441 ENSG00000278451 ENSG00000278487 ENSG00000278513 ENSG00000278592 ENSG00000278667 ENSG00000278683 ENSG00000278736 ENSG00000278744 ENSG00000278822 ENSG00000278861 ENSG00000278893 ENSG00000278918 ENSG00000278922 ENSG00000278924 ENSG00000278933 ENSG00000278934 ENSG00000278941 ENSG00000278944
ENSG00000278952 ENSG00000278953 ENSG00000278958 ENSG00000278966 ENSG00000278977 ENSG00000278979 ENSG00000278982 ENSG00000278997 ENSG00000279010 ENSG00000279014 ENSG00000279021 ENSG00000279023 ENSG00000279029 ENSG00000279035 ENSG00000279036 ENSG00000279048 ENSG00000279063 ENSG00000279066 ENSG00000279067 ENSG00000279069 ENSG00000279071 ENSG00000279075 ENSG00000279076 ENSG00000279086 ENSG00000279089
ENSG00000279093 ENSG00000279114 ENSG00000279120 ENSG00000279133 ENSG00000279140 ENSG00000279142 ENSG00000279149 ENSG00000279152 ENSG00000279164 ENSG00000279173 ENSG00000279174 ENSG00000279193 ENSG00000279199 ENSG00000279200 ENSG00000279212 ENSG00000279227 ENSG00000279251 ENSG00000279256 ENSG00000279257 ENSG00000279259 ENSG00000279277 ENSG00000279283 ENSG00000279284 ENSG00000279296 ENSG00000279306
ENSG00000279326 ENSG00000279329 ENSG00000279340 ENSG00000279362 ENSG00000279369 ENSG00000279393 ENSG00000279407 ENSG00000279413 ENSG00000279416 ENSG00000279422 ENSG00000279430 ENSG00000279431 ENSG00000279432 ENSG00000279433 ENSG00000279450 ENSG00000279469 ENSG00000279491 ENSG00000279513 ENSG00000279517 ENSG00000279528 ENSG00000279539 ENSG00000279576 ENSG00000279584 ENSG00000279591 ENSG00000279601
ENSG00000279602 ENSG00000279613 ENSG00000279631 ENSG00000279641 ENSG00000279673 ENSG00000279678 ENSG00000279691 ENSG00000279692 ENSG00000279705 ENSG00000279708 ENSG00000279742 ENSG00000279752 ENSG00000279753 ENSG00000279758 ENSG00000279767 ENSG00000279781 ENSG00000279785 ENSG00000279791 ENSG00000279799 ENSG00000279806 ENSG00000279808 ENSG00000279827 ENSG00000279835 ENSG00000279840 ENSG00000279859
ENSG00000279865 ENSG00000279880 ENSG00000279886 ENSG00000279894 ENSG00000279901 ENSG00000279906 ENSG00000279909 ENSG00000279957 ENSG00000279977 ENSG00000279988 ENSG00000280022 ENSG00000280032 ENSG00000280040 ENSG00000280048 ENSG00000280064 ENSG00000280069 ENSG00000280073 ENSG00000280089 ENSG00000280129 ENSG00000280130 ENSG00000280132 ENSG00000280135 ENSG00000280138 ENSG00000280152 ENSG00000280154
ENSG00000280155 ENSG00000280160 ENSG00000280161 ENSG00000280163 ENSG00000280168 ENSG00000280176 ENSG00000280177 ENSG00000280183 ENSG00000280186 ENSG00000280187 ENSG00000280188 ENSG00000280194 ENSG00000280212 ENSG00000280229 ENSG00000280231 ENSG00000280233 ENSG00000280247 ENSG00000280255 ENSG00000280262 ENSG00000280265 ENSG00000280277 ENSG00000280280 ENSG00000280295 ENSG00000280300 ENSG00000280303
ENSG00000280311 ENSG00000280316 ENSG00000280318 ENSG00000280331 ENSG00000280340 ENSG00000280349 ENSG00000280351 ENSG00000280367 ENSG00000280369 ENSG00000280381 ENSG00000280394 ENSG00000280399 ENSG00000280417 ENSG00000280426 ENSG00000280432 ENSG00000280440 ENSG00000280443 ENSG00000280446 ENSG00000280530 ENSG00000280554 ENSG00000280561 ENSG00000280571 ENSG00000280607 ENSG00000280671 ENSG00000280717
ENSG00000280734 ENSG00000280778 ENSG00000280817 ENSG00000280852 ENSG00000280893 ENSG00000280916 ENSG00000280987 ENSG00000280991 ENSG00000281010 ENSG00000281071 ENSG00000281126 ENSG00000281159 ENSG00000281162 ENSG00000281311 ENSG00000281348 ENSG00000281501 ENSG00000281635 ENSG00000281641 ENSG00000281656 ENSG00000281676 ENSG00000281721 ENSG00000281741 ENSG00000281769 ENSG00000281825 ENSG00000281873
ENSG00000282218 ENSG00000282278 ENSG00000282381 ENSG00000282508 ENSG00000282527 ENSG00000282682 ENSG00000282827 ENSG00000282836 ENSG00000282840 ENSG00000282852 ENSG00000282933 ENSG00000282988 ENSG00000282996 ENSG00000283010 ENSG00000283064 ENSG00000283084 ENSG00000283108 ENSG00000283117 ENSG00000283138 ENSG00000283142 ENSG00000283143 ENSG00000283151 ENSG00000283182 ENSG00000283189 ENSG00000283197
ENSG00000283201 ENSG00000283208 ENSG00000283224 ENSG00000283233 ENSG00000283253 ENSG00000283269 ENSG00000283277 ENSG00000283299 ENSG00000283321 ENSG00000283332 ENSG00000283352 ENSG00000283355 ENSG00000283356 ENSG00000283366 ENSG00000283390 ENSG00000283393 ENSG00000283403 ENSG00000283411 ENSG00000283430 ENSG00000283445 ENSG00000283467 ENSG00000283512 ENSG00000283515 ENSG00000283528 ENSG00000283529
ENSG00000283563 ENSG00000283580 ENSG00000283590 ENSG00000283619 ENSG00000283635 ENSG00000283659 ENSG00000283663 ENSG00000283695 ENTPD1 ENTPD1-AS1 ENTPD2 ENTPD3-AS1 ENTPD4 ENTPD5 ENTPD6 ENTPD7 ENTPD8 ENTR1 ENTREP1 ENTREP2 ENTREP3 ENY2 EOGT EOLA1 EOLA1-DT
EOLA2 EOLA2-DT EOMES EP300 EP300-AS1 EP400 EP400P1 EPAS1 EPB41 EPB41L1 EPB41L2 EPB41L3 EPB41L4A EPB41L4A-AS3 EPB41L4A-DT EPB41L4B EPB41L5 EPB42 EPC1 EPC1-AS1 EPC2 EPCAM EPCIP-AS1 EPDR1 EPG5
EPHA1 EPHA1-AS1 EPHA10 EPHA2 EPHA3 EPHA4 EPHA5 EPHA5-AS1 EPHA7 EPHA8 EPHB1 EPHB2 EPHB3 EPHB4 EPHB6 EPHX1 EPHX2 EPHX4 EPM2A EPM2A-DT EPM2AIP1 EPN1 EPN2 EPN3 EPOR
EPPIN EPPK1 EPRS1 EPS15 EPS15-AS1 EPS15L1 EPS8 EPS8L1 EPS8L2 EPSTI1 ERAL1 ERAP1 ERAP2 ERBB2 ERBB3 ERBB4 ERBIN ERC1 ERC2 ERC2-IT1 ERCC1 ERCC2 ERCC3 ERCC4 ERCC5
ERCC6 ERCC6L2 ERCC6L2-AS1 EREG ERF ERFE ERG ERG28 ERGIC1 ERGIC2 ERGIC3 ERH ERI1 ERI2 ERI3 ERICH1 ERICH3 ERICH3-AS1 ERICH5 ERICH6 ERICH6-AS1 ERICH6B ERLEC1 ERLIN1 ERLIN2
ERMAP ERMARD ERMP1 ERN1 ERO1A ERO1B ERP27 ERP29 ERP44 ERRFI1 ERV3-1 ERVFRD-1 ERVH48-1 ERVK3-1 ESAM ESAM-AS1 ESCO2 ESD ESF1 ESM1 ESPL1 ESPN ESPNL ESR2 ESRP1
ESRP2 ESRRA ESRRB ESRRG ESS2 ESYT1 ESYT2 ESYT3 ETAA1 ETF1 ETFA ETFB ETFBKMT ETFDH ETFRF1 ETHE1 ETNK1 ETNK1-DT ETNK2 ETNPPL ETS1 ETS2 ETV1 ETV2 ETV3
ETV4 ETV5 ETV6 ETV7 EVA1A EVA1B EVA1C EVC EVI5 EVI5L EVL EWSAT1 EWSR1 EXD1 EXD2 EXD3 EXO1 EXO5 EXOC1 EXOC2 EXOC3 EXOC3L1 EXOC3L4 EXOC4 EXOC5
EXOC6 EXOC6B EXOC7 EXOC8 EXOG EXOSC1 EXOSC10 EXOSC2 EXOSC3 EXOSC5 EXOSC6 EXOSC7 EXOSC8 EXOSC9 EXPH5 EXT1 EXT2 EXTL2 EXTL3 EXTL3-AS1 EYA1 EYA2 EYA2-AS1 EYA3 EYA4
EZH1 EZH2 EZR F11 F11R F12 F2R F2RL1 F3 F5 F8 FA2H FAABTP FAAH FAAP100 FAAP20 FAAP24 FABP3 FABP5 FABP5P3 FABP6 FADD FADS1 FADS2 FADS3
FAF1 FAF2 FAH FAHD1 FAHD2A FAHD2B FAIM FAIM2 FALEC FAM107B FAM110A FAM110B FAM110C FAM111A FAM111A-DT FAM111B FAM114A1 FAM114A2 FAM117A FAM117B FAM120AOS FAM120B FAM120C FAM124A FAM131A
FAM131B FAM131B-AS2 FAM131C FAM133A FAM133B FAM133GP FAM135A FAM135B FAM138B FAM13A FAM13B FAM13C FAM149A FAM149B1 FAM149DP FAM151B FAM151B-DT FAM156A FAM161A FAM161B FAM162A FAM162B FAM167A FAM168A FAM168B
FAM169A FAM169BP FAM170B FAM171A1 FAM171A2 FAM171B FAM174B FAM174C FAM178B FAM181B FAM184A FAM185A FAM186A FAM187A FAM193A FAM193B FAM194C FAM199X FAM204A FAM20A FAM20B FAM20C FAM216A FAM217A FAM217B
FAM219A FAM219B FAM21EP FAM220A FAM221A FAM221B FAM222A FAM222A-AS1 FAM222B FAM227A FAM227B FAM228A FAM228B FAM229B FAM234A FAM234B FAM238A FAM241A FAM241B FAM24B FAM25BP FAM25EP FAM32A FAM3A FAM3B
FAM3C FAM3D FAM43A FAM43B FAM47B FAM47E FAM47E-STBD1 FAM50A FAM53A FAM53B FAM66C FAM66E FAM76B FAM78B FAM81A FAM86B1 FAM86B3P FAM86C1P FAM86C2P FAM86DP FAM86FP FAM86GP FAM86HP FAM86JP FAM86KP
FAM86MP FAM87A FAM89A FAM89B FAM8A1 FAM91A1 FAM99B FAM9A FAM9C FAN1 FANCA FANCB FANCD2 FANCD2OS FANCE FANCG FANCI FANCL FANK1 FAP FAR1 FAR2 FARP1 FARP2 FARS2
FARSA FARSB FAS FASN FASTK FASTKD3 FASTKD4 FASTKD5 FAT1 FAT2 FAU FAXC FAXDC2 FBF1 FBH1 FBL FBLIM1 FBLL1 FBLN1 FBLN2 FBLN5 FBN1 FBN1-DT FBN2 FBN3
FBP2P1 FBRS FBRSL1 FBXL12 FBXL13 FBXL14 FBXL15 FBXL16 FBXL17 FBXL18 FBXL19 FBXL19-AS1 FBXL2 FBXL20 FBXL3 FBXL4 FBXL5 FBXL6 FBXL8 FBXL9P FBXO10 FBXO11 FBXO15 FBXO16 FBXO17
FBXO2 FBXO21 FBXO22 FBXO24 FBXO25 FBXO27 FBXO28 FBXO3 FBXO30 FBXO31 FBXO32 FBXO33 FBXO34 FBXO34-AS1 FBXO36 FBXO38 FBXO39 FBXO4 FBXO41 FBXO42 FBXO44 FBXO45 FBXO46 FBXO48 FBXO5
FBXO6 FBXO7 FBXO8 FBXO9 FBXW10B FBXW11 FBXW11P1 FBXW2 FBXW4 FBXW5 FBXW7 FBXW8 FBXW9 FCER2 FCF1 FCGR2A FCGRT FCHO1 FCHO2 FCHSD1 FCHSD2 FCMR FCRL1 FCRL3 FCRL4P1
FCRL6 FCSK FDFT1 FDPS FDPSP4 FDX1 FDX2 FDXACB1 FDXR FECH FEM1A FEM1B FEM1C FEN1 FENDRR FER FER1L4 FER1L6 FER1L6-AS1 FERMT2 FERMT3 FERRY3 FEV FEZ2 FEZF1
FEZF1-AS1 FFAR4 FGD1 FGD4 FGD5-AS1 FGD6 FGF1 FGF10 FGF10-AS1 FGF11 FGF12 FGF12-AS1 FGF12-AS2 FGF13 FGF13-AS1 FGF14 FGF17 FGF18 FGF19 FGF2 FGF21 FGF5 FGF8 FGF9 FGFBP3
FGFR1 FGFR1OP2 FGFR2 FGFR3 FGFR3P6 FGFR4 FGFRL1 FGGY FHAD1 FHAD1-AS1 FHDC1 FHIP1A FHIP1A-DT FHIP1B FHIP2A FHIP2B FHIT FHL1 FHL1P1 FHL2 FHL3 FHOD1 FHOD3 FIBCD1 FIBIN
FIBP FICD FIG4 FIGN FIGNL1 FILIP1L FIMP1 FIP1L1 FIRRE FIRRM FIS1 FITM2 FIZ1 FJX1 FKBP10 FKBP14 FKBP15 FKBP1A FKBP1B FKBP2 FKBP3 FKBP4 FKBP5 FKBP7 FKBP8
FKBP9 FKBPL FKRP FKTN-AS1 FLAD1 FLCN FLI1 FLII FLJ12825 FLJ13224 FLJ16779 FLJ20712 FLJ30679 FLJ33534 FLJ38576 FLJ42393 FLNA FLNB FLNC FLNC-AS1 FLOT1 FLOT2 FLRT3 FLT1 FLT3
FLT3LG FLT4 FLVCR1 FLVCR1-DT FLVCR2 FLVCR2-AS1 FLYWCH1 FLYWCH1-AS1 FLYWCH2 FMC1 FMC1-LUC7L2 FMN1 FMN2 FMNL1 FMNL2 FMNL3 FMO1 FMO4 FMO5 FMO6P FMR1 FMR1-AS1 FN1 FN3KRP FNBP1
FNBP1L FNBP4 FNDC1 FNDC10 FNDC11 FNDC3A FNDC3B FNDC4 FNDC5 FNIP1 FNIP2 FNTA FNTB FO393419.2 FO704657.1 FOCAD FOCAD-AS1 FOLR1 FOLR3 FOS FOSB FOSL1 FOSL2 FOXA1 FOXA2
FOXA3 FOXB1 FOXC1 FOXC2 FOXD1 FOXD2 FOXD2-AS1 FOXD3 FOXD3-AS1 FOXF1 FOXF2 FOXG1 FOXJ1 FOXJ2 FOXJ3 FOXK1 FOXK2 FOXL1 FOXM1 FOXN2 FOXN3 FOXN3-AS1 FOXN3P1 FOXN4 FOXO1
FOXO1B FOXO3 FOXO3B FOXO4 FOXP1 FOXP2 FOXP4 FOXP4-AS1 FOXQ1 FOXR1 FOXRED1 FOXRED2 FP565171.1 FPGS FPGT FPGT-TNNI3K FPR2 FRA10AC1 FRAS1 FRAT1 FRAT2 FREM1 FREM2 FRG1 FRG1-DT
FRG1BP FRG1CP FRG1HP FRG2KP FRMD3 FRMD3-AS1 FRMD4A FRMD4B FRMD5 FRMD6 FRMD6-AS1 FRMD7 FRMD8 FRMPD1 FRMPD4 FRRS1 FRS2 FRS3 FRY FRYL FRZB FSAF1 FSCN1 FSCN2 FSCN3
FSD1 FSD1L FSIP1 FSIP2 FST FSTL1 FSTL3 FSTL4 FSTL5-AS1 FTCD FTCDNL1 FTH1 FTH1P10 FTH1P2 FTH1P22 FTL FTLP10 FTLP18 FTLP8 FTMT FTO FTSJ1 FTSJ3 FTX FUBP1
FUBP3 FUCA2 FUNDC1 FUNDC2 FUOM FURIN FUS FUT1 FUT3 FUT4 FUT8 FUZ FXN FXR1 FXR2 FXYD3 FXYD5 FXYD6 FXYD6-AS1 FXYD6-FXYD2 FXYD7 FYCO1 FYN FYRD1 FYTTD1
FZD1 FZD2 FZD4 FZD4-DT FZD5 FZD6 FZD7 FZD9 FZR1 G0S2 G2E3 G2E3P1 G3BP1 G3BP2 G6PC3 G6PD GAA GAB1 GAB2 GABARAP GABARAPL1 GABARAPL2 GABBR1 GABBR2 GABPA
GABPB1 GABPB2 GABRA5 GABRA6 GABRB1 GABRB3 GABRD GABRE GABRG3 GABRP GABRQ GAD1 GAD2 GADD45A GADD45B GADD45G GADD45GIP1 GADL1 GAGE10 GAK GAL3ST1 GAL3ST3 GAL3ST4 GALC GALE
GALK1 GALK2 GALNS GALNT1 GALNT10 GALNT11 GALNT13 GALNT14 GALNT15 GALNT16 GALNT18 GALNT2 GALNT3 GALNT4 GALNT5 GALNT6 GALNT7 GALNT7-DT GALNT8 GALNT9 GALNTL6 GALP GALR1 GALT GAMT
GAN GANAB GANC GAP43 GAPDH GAPDHP22 GAPVD1 GAR1 GAR1-DT GAREM1 GAREM2 GARIN3 GARIN5A GARNL3 GARRE1 GARS1 GART GAS1 GAS1RR GAS2 GAS2L1 GAS2L3 GAS5 GAS6 GAS6-DT
GAS7 GASK1A GASK1B GASK1B-AS1 GATA2 GATA3 GATA3-AS1 GATA4 GATA6 GATA6-AS1 GATAD1 GATAD2A GATAD2B GATB GATC GATM GBA1 GBA1LP GBA2 GBE1 GBF1 GBGT1 GBP3 GBX1 GBX2
GBX2-AS1 GCA GCAT GCAWKR GCC1 GCC2 GCC2-AS1 GCDH GCH1 GCHFR GCLC GCLM GCM1 GCN1 GCNT1 GCNT2 GCNT3 GCOM1 GCSAML GCSH GDA GDAP1 GDAP1L1 GDAP2 GDE1
GDF10 GDF11 GDF15 GDF3 GDF5 GDF6 GDF7 GDF9 GDI1 GDI2 GDNF GDPD1 GDPD2 GDPD4 GDPD5 GDPGP1 GEM GEMIN4 GEMIN5 GEMIN6 GEMIN7 GEMIN8 GEN1 GET1 GET3
GET4 GFAP GFER GFI1 GFI1B GFM1 GFM2 GFOD1 GFOD2 GFOD3P GFPT1 GFPT2 GFRA1 GFRA2 GFRA3 GFUS GFY GGA1 GGA2 GGA3 GGACT GGCT GGCTP1 GGCX GGH
GGN GGNBP2 GGPS1 GGT1 GGT7 GGTA1 GH1 GH2 GHDC GHITM GHR GHRH GHRLOS GID4 GID8 GIGYF1 GIGYF2 GIHCG GIMAP5 GIMAP8 GIN1 GINS1 GINS2 GINS3 GINS4
GIPC1 GIPC2 GIPR GIT1 GIT2 GJA1 GJA3 GJA5 GJB2 GJC1 GJD2-DT GK GK5 GKAP1 GLA GLB1 GLB1L3 GLCCI1 GLCE GLDC GLDN GLE1 GLG1 GLI1 GLI2
GLI3 GLI4 GLIDR GLIPR1 GLIPR1L1 GLIPR1L2 GLIPR2 GLIS1 GLIS2 GLIS3 GLMN GLMP GLO1 GLOD4 GLOD5 GLP2R GLRA3 GLRX GLRX2 GLRX3 GLRX5 GLS GLS2 GLT8D1 GLT8D2
GLTC1 GLTP GLUD1 GLUD1P2 GLUD1P3 GLUL GLYATL1 GLYATL1-AS1 GLYATL2 GLYCTK GLYR1 GM2A GMCL1 GMDS GMEB1 GMEB2 GMFB GMFG GMNC GMNN GMPPA GMPPB GMPR GMPR2 GMPS
GNA11 GNA12 GNA13 GNA15-DT GNAI1 GNAI2 GNAI3 GNAL GNAO1 GNAO1-DT GNAQ GNAS GNAS-AS1 GNAT2 GNAZ GNB1 GNB1-DT GNB1L GNB2 GNB3 GNB4 GNB5 GNE GNG10 GNG11
GNG12 GNG13 GNG2 GNG3 GNG4 GNG5 GNG7 GNG8 GNGT2 GNL1 GNL2 GNL3 GNL3L GNPDA1 GNPDA2 GNPNAT1 GNPTAB GNPTG GNRHR2 GNS GOLGA1 GOLGA2 GOLGA2P10 GOLGA3 GOLGA5
GOLGA6L9 GOLGA7 GOLGA7B GOLGA7B-DT GOLGA8A GOLGA8B GOLGB1 GOLIM4 GOLM1 GOLM2 GOLPH3 GOLPH3L GOLT1B GON4L GON7 GOPC GORAB GORAB-AS1 GORASP2 GOSR1 GOSR2 GOT1 GOT1-DT GOT1L1 GOT2P1
GP2 GP6 GPA33 GPAA1 GPALPP1 GPAM GPANK1 GPAT3 GPAT4 GPATCH1 GPATCH11 GPATCH2 GPATCH2L GPATCH3 GPATCH4 GPATCH8 GPBAR1 GPBP1 GPBP1L1 GPC1 GPC1-AS1 GPC2 GPC3 GPC4 GPC6
GPCPD1 GPD1 GPD1L GPD2 GPER1 GPHN GPHRA GPHRB GPI GPKOW GPLD1 GPM6A GPM6B GPN1 GPN2 GPN3 GPNMB GPR101 GPR107 GPR108 GPR12 GPR135 GPR137 GPR137B GPR137C
GPR146 GPR153 GPR155 GPR156 GPR157 GPR158 GPR15LG GPR160 GPR161 GPR162 GPR173 GPR176 GPR176-DT GPR180 GPR19 GPR199P GPR20 GPR3 GPR33 GPR37 GPR39 GPR6 GPR63 GPR75 GPR75-ASB3
GPR78 GPR79P GPR83 GPR85 GPRASP1 GPRC5A GPRC5B GPRC5C GPRIN1 GPRIN3 GPS1 GPS2 GPSM1 GPSM2 GPSM3 GPT2 GPX1 GPX2 GPX3 GPX4 GPX5 GPX6 GRAMD1A GRAMD1B GRAMD1C
GRAMD2B GRAMD4 GRB10 GRB2 GRB7 GREB1 GREB1L GREB1L-DT GREM1-AS1 GREM2 GREP1 GRHL1 GRHL2 GRHL2-DT GRHL3 GRHPR GRIA1 GRIA2 GRIA3 GRIA4 GRID1 GRID2 GRID2IP GRIFIN GRIK3
GRIK4 GRIK5 GRIN1 GRIN2A GRIN2B GRIN2C GRIN3B GRINA GRIP1 GRIP2 GRIPAP1 GRK3 GRK3-AS1 GRK4 GRK5 GRK6 GRM2 GRM3 GRM4 GRM8 GRN GRP GRPEL1 GRPEL2 GRPR
GRSF1 GRTP1 GRTP1-AS1 GRWD1 GS1-24F4.2 GSAP GSC GSDMA GSDMB GSDMD GSDME GSE1 GSEC GSG1 GSG1L GSK3A GSK3B GSK3B-DT GSKIP GSN GSN-AS1 GSPT1 GSPT2 GSR GSS
GSTA4 GSTCD GSTK1 GSTM3 GSTM4 GSTO1 GSTO2 GSTO3P GSTP1 GSTT4 GSTZ1 GTF2A1 GTF2A1-AS1 GTF2A2 GTF2B GTF2E1 GTF2E2 GTF2F1 GTF2F2 GTF2H1 GTF2H2C GTF2H3 GTF2H4 GTF2H5 GTF2I
GTF2I-AS1 GTF2IP12 GTF2IP4 GTF2IRD1 GTF3A GTF3C1 GTF3C2 GTF3C2-AS2 GTF3C3 GTF3C4 GTF3C5 GTF3C6 GTF3C6P3 GTPBP1 GTPBP2 GTPBP3 GTPBP4 GTPBP6 GTPBP8 GTSE1 GTSE1-DT GTSF1 GUCA2A GUCD1 GUCY1A1
GUCY1A2 GUCY1B1 GUCY1B2 GUCY2D GUF1 GUK1 GULP1 GUSB GUSBP1 GUSBP11 GUSBP2 GUSBP5 GVQW3 GXYLT1 GXYLT2 GYG1 GYS1 GZF1 H1-10 H1-4 H1-5 H1-8 H1-9P H2AC10P H2AC12
H2AC15 H2AC20 H2AC21 H2AC25 H2AC4 H2AC7 H2AX H2AZ1 H2AZ2 H2AZ2-DT H2BC1 H2BC10 H2BC11 H2BC12 H2BC14 H2BC15 H2BC18 H2BC21 H2BC26 H2BC27P H2BC5 H2BC6 H2BC7 H3-3A H3-3B
H3C1 H3C12 H3C6 H3C8 H3C9P H3P15 H3P36 H3Y1 H4C1 H4C13 H4C16 H4C2 H4C3 H4C4 H4C5 H4C7 H4C8 H6PD HAAO HABP4 HACD1 HACD2 HACD3 HACD4 HACE1
HACL1 HACL2 HADH HADHA HADHB HAGH HAGHL HAGLR HAL HAND1 HAND2 HAND2-AS1 HAP1 HAPLN1 HAPLN2 HAPLN3 HAPSTR1 HAR1B HARBI1 HARS1 HARS2 HAS1 HAS2 HAS2-AS1 HAS3
HASPIN HAT1 HAUS1 HAUS3 HAUS4 HAUS5 HAUS5-DT HAUS8 HAUS8P1 HAX1 HBEGF HBP1 HBQ1 HBS1L HBZ HBZP1 HCCS HCCS-DT HCFC1 HCFC1-AS1 HCFC2 HCG11 HCG15 HCG18 HCG20
HCG22 HCG25 HCG27 HCLS1 HCN3 HCP5 HCRTR1 HDAC1 HDAC10 HDAC11 HDAC11-AS1 HDAC1P2 HDAC2 HDAC3 HDAC4 HDAC4-AS1 HDAC5 HDAC6 HDAC7 HDAC8 HDAC9 HDC HDDC2 HDDC3 HDGF
HDGFL2 HDGFL3 HDHD2 HDHD3 HDHD5 HDHD5-AS1 HDIP1 HDLBP HEATR1 HEATR3 HEATR5A HEATR5A-DT HEATR5B HEATR6 HEBP1 HEBP2 HECA HECTD1 HECTD2 HECTD3 HECTD4 HECW1 HECW2 HECW2-AS1 HEG1
HELB HELLS HELQ HELT HELZ HELZ2 HEMK1 HERC1 HERC2 HERC2P2 HERC3 HERC4 HERC5 HERC6 HERPUD1 HERPUD2 HERPUD2-AS1 HES1 HES4 HES6 HES7 HESX1 HEXA HEXA-AS1 HEXB
HEXD HEXIM1 HEXIM2 HEXIM2-AS2 HEY1 HEY2 HEY2-AS1 HEYL HFE HFM1 HGF HGH1 HGS HGSNAT HHAT HHATL HHIP HHIP-AS1 HHIPL2 HIBADH HIBCH HIC1 HID1 HIF1A HIF1A-AS3
HIF1AN HIF3A HIGD1A HIGD1C HIGD2B HIKESHI HILPDA HILPDA-AS1 HINFP HINT1 HINT2 HINT3 HIP1 HIP1R HIPK1 HIPK1-AS1 HIPK2 HIPK3 HIRA HIRIP3 HISLA HIST1H3C HIVEP1 HIVEP2 HIVEP3
HJURP HK1 HK2 HK2-DT HLA-A HLA-B HLA-C HLA-DMA HLA-DMB HLA-DOA HLA-DPB1 HLA-DQA1 HLA-F HLA-H HLA-J HLA-L HLCS HLCS-AS1 HLF HLTF HLTF-AS1 HLX HLX-AS1 HM13 HM13-AS1
HMBOX1 HMBS HMCES HMCN1 HMCN2 HMG20A HMG20B HMGA1 HMGA2 HMGB1 HMGB1P19 HMGB1P36 HMGB1P43 HMGB2 HMGB3 HMGB3P22 HMGB3P26 HMGB3P28 HMGB4 HMGCL HMGCLL1 HMGCR HMGCS1 HMGCS2 HMGN1
HMGN1P31 HMGN2 HMGN3 HMGN3-AS1 HMGN4 HMGN5 HMGXB3 HMGXB4 HMMR HMOX1 HMOX2 HMSD HMX1 HMX2 HMX3 HNF4G HNRNPA0 HNRNPA1 HNRNPA1P19 HNRNPA1P29 HNRNPA2B1 HNRNPA3 HNRNPA3P12 HNRNPA3P14 HNRNPAB
HNRNPC HNRNPCP7 HNRNPD HNRNPDL HNRNPF HNRNPH1 HNRNPH2 HNRNPH3 HNRNPK HNRNPKP3 HNRNPL HNRNPLL HNRNPM HNRNPMP1 HNRNPR HNRNPU HNRNPUL1 HNRNPUL2 HNRNPUL2-BSCL2 HOGA1 HOMER1 HOMER2 HOMER3 HOMEZ HOOK1
HOOK2 HOOK3 HORMAD1 HOTAIR HOTAIRM1 HOXA-AS3 HOXA1 HOXA10 HOXA10-AS HOXA11 HOXA11-AS HOXA13 HOXA3 HOXA4 HOXA5 HOXA9 HOXB-AS1 HOXB-AS3 HOXB13 HOXB2 HOXB3 HOXB5 HOXB6 HOXB8 HOXB9
HOXC-AS1 HOXC-AS2 HOXC10 HOXC13 HOXC13-AS HOXC4 HOXC5 HOXC6 HOXC8 HOXC9 HOXD1 HOXD11 HOXD13 HOXD3 HOXD8 HOXD9 HP1BP3 HPCA HPCAL1 HPCAL4 HPDL HPF1 HPGD HPN HPN-AS1
HPRT1 HPS1 HPS3 HPS4 HPS5 HPS6 HPSE HPX HR HRAS HRH1 HRH2 HRH3 HRH4 HRK HROB HS1BP3 HS2ST1 HS3ST2 HS3ST3A1 HS3ST3B1 HS3ST4 HS3ST5 HS6ST1 HS6ST3
HSBP1 HSCB HSD11B1-AS1 HSD11B1L HSD17B1 HSD17B1-AS1 HSD17B10 HSD17B11 HSD17B12 HSD17B14 HSD17B3 HSD17B4 HSD17B6 HSD17B7 HSD17B8 HSD3B7 HSD52 HSDL1 HSDL2 HSF2 HSF2BP HSF4 HSFY1P1 HSP90AA1 HSP90AB1
HSP90B1 HSP90B2P HSPA12A HSPA13 HSPA14 HSPA1A HSPA1B HSPA1L HSPA2 HSPA2-AS1 HSPA4 HSPA5 HSPA5-DT HSPA5P1 HSPA6 HSPA8 HSPA9 HSPB1 HSPB6 HSPB7 HSPBAP1 HSPBP1 HSPD1 HSPD1P12 HSPE1
HSPE1-MOB4 HSPG2 HSPH1 HTATIP2 HTATSF1 HTR1B HTR2A HTR3A HTR3D HTR5A HTR6 HTR7 HTR7P1 HTRA2 HTRA3 HTT HTT-AS HUNK HUS1 HUWE1 HVCN1 HYAL1 HYAL2 HYAL3 HYCC1
HYCC2 HYDIN HYI HYI-AS1 HYKK HYLS1 HYOU1 HYPK IAH1 IAPP IARS1 IARS2 IBA57 IBA57-DT IBTK ICA1 ICA1L ICAM4 ICAM4-AS1 ICAM5 ICE1 ICE2 ICMT ICMT-DT ID1
ID2 ID2-AS1 ID3 ID4 IDE IDH1 IDH1-AS1 IDH2 IDH3A IDH3B IDH3G IDI1 IDI2-AS1 IDNK IDS IDUA IER2 IER3 IER3IP1 IER5 IER5L IFFO1 IFFO2 IFI27 IFI27L1
IFI27L2 IFI30 IFI35 IFI6 IFIH1 IFIT3 IFITM1 IFITM10 IFNAR1 IFNAR2 IFNGR1 IFNGR2 IFNLR1 IFRD1 IFRD2 IFT122 IFT140 IFT20 IFT22 IFT25 IFT27 IFT38 IFT43 IFT46 IFT52
IFT54 IFT56 IFT57 IFT80 IFT81 IFT88 IFTAP IGBP1 IGDCC3 IGDCC4 IGF1R IGF2 IGF2-AS IGF2BP1 IGF2BP2 IGF2BP2-AS1 IGF2BP3 IGF2R IGFALS IGFBP1 IGFBP2 IGFBP3 IGFBP4 IGFBP5 IGFBP6
IGFBP7 IGFL2 IGFL4 IGFLR1 IGFN1 IGHD6-19 IGHMBP2 IGHV1-24 IGHV1-67 IGHV1-69-2 IGHV3-29 IGHV3-48 IGHV5-78 IGHV7-34-1 IGHVII-60-1 IGHVII-62-1 IGHVIII-38-1 IGHVIII-5-1 IGKC IGKV1-6 IGKV1D-8 IGKV6D-41 IGLON5 IGLV1-36 IGLV1-44
IGLV1-47 IGLV1-51 IGLV2-11 IGLV2-8 IGLV3-17 IGLV3-21 IGLV3-27 IGLV3-32 IGLV5-45 IGLV6-57 IGLV7-46 IGLV9-49 IGLVV-66 IGSF1 IGSF10 IGSF11 IGSF21 IGSF3 IGSF8 IGSF9 IGSF9B IHH IK IKBIP IKBKB
IKBKB-DT IKBKE IKBKG IKZF2 IKZF3 IKZF4 IKZF5 IL10RA IL10RB IL11 IL11RA IL12A IL12A-AS1 IL12B IL12RB2 IL13RA1 IL15 IL15RA IL17D IL17F IL17RA IL17RB IL17RC IL17RD IL17RE
IL18R1 IL18RAP IL19 IL1R1 IL1R2 IL1RAP IL1RAPL1 IL20RA IL20RB IL21R IL23A IL23R IL24 IL27RA IL32 IL34 IL4I1 IL4R IL5 IL5RA IL6 IL6R IL6ST IL6ST-DT IL7R
IL9RP5 ILDR1 ILDR2 ILF2 ILF2P1 ILF3 ILF3-DT ILK ILKAP ILRUN ILRUN-AS1 IMMP1L IMMP2L IMMT IMMTP1 IMP3 IMPA1 IMPA2 IMPACT IMPDH1 IMPDH2 IMPG1 INA INAFM1 INAFM2
INAVA INCA1 INF2 ING1 ING2 ING2-DT ING3 ING4 ING5 INHA INHBA INHBA-AS1 INHBE INIP INKA2 INKA2-AS1 INO80 INO80B INO80B-WBP1 INO80C INO80E INPP1 INPP4A INPP4B INPP5A
INPP5B INPP5E INPP5F INPP5J INPP5K INPPL1 INSIG1 INSIG1-DT INSIG2 INSM1 INSM2 INSR INSYN1 INSYN2A INTS1 INTS10 INTS11 INTS12 INTS13 INTS14 INTS15 INTS2 INTS3 INTS4 INTS5
INTS6 INTS6-AS1 INTS6L INTS6L-AS1 INTS7 INTS8 INTS9 INTU INVS IP6K1 IP6K2 IPCEF1 IPMK IPO11 IPO13 IPO4 IPO5 IPO7 IPO8 IPO8P1 IPO9 IPO9-AS1 IPPK IQANK1 IQCB1
IQCC IQCE IQCF3 IQCH IQCH-AS1 IQCK IQCN IQGAP1 IQGAP2 IQGAP3 IQSEC1 IQSEC2 IQSEC3 IQUB IRAG1 IRAG1-AS1 IRAK1BP1 IRAK2 IRAK3 IRAK4 IREB2 IRF1 IRF2 IRF2-DT IRF2BP1
IRF2BP2 IRF2BPL IRF3 IRF5 IRF7 IRF8 IRF9 IRGC IRGQ IRS1 IRS2 IRS4 IRX2 IRX3 IRX4 IRX5 ISCA1 ISCA2 ISCU ISG15 ISG20 ISG20L2 ISL1 ISL1-DT ISL2
ISLR2 ISLR2-AS1 ISM2 ISOC1 ISOC2 IST1 ISY1 ISY1-RAB43 ISYNA1 ITCH ITFG1 ITFG2 ITFG2-AS1 ITGA1 ITGA10 ITGA11 ITGA2 ITGA2B ITGA3 ITGA4 ITGA5 ITGA6 ITGA7 ITGA8 ITGA9
ITGA9-AS1 ITGAE ITGAL ITGAV ITGAX ITGB1 ITGB1-DT ITGB1BP1 ITGB2 ITGB3 ITGB3BP ITGB4 ITGB5 ITIH1 ITIH4 ITIH6 ITK ITM2B ITM2C ITPA ITPK1 ITPK1-AS1 ITPKA ITPKB ITPKC
ITPR1 ITPR1-DT ITPR2 ITPR3 ITPRID2 ITPRIP ITPRIPL1 ITPRIPL2 ITSN1 ITSN2 IVD IVNS1ABP IZUMO1 IZUMO1R IZUMO4 JADE1 JADE2 JADE3 JAG1 JAGN1 JAK1 JAK2 JAKMIP2 JAKMIP2-AS1 JAKMIP3
JAM3 JARID2 JARID2-AS1 JAZF1 JDP2 JHY JKAMP JMJD1C JMJD1C-AS1 JMJD4 JMJD6 JMJD7 JMJD7-PLA2G4B JMJD8 JMY JOSD1 JOSD2 JPH1 JPH2 JPH3 JPH4 JPT1 JPT2 JPX JRK
JRKL JTB JTB-DT JUN JUNB JUND JUP KALRN KANK1 KANK2 KANK3 KANK4 KANSL1 KANSL1-AS1 KANSL1L KANSL2 KANSL3 KANTR KARS1 KASH5 KAT14 KAT2A KAT2B KAT5 KAT6A
KAT6B KAT7 KAT8 KATNA1 KATNAL1 KATNAL2 KATNB1 KATNBL1 KATNIP KAZALD1 KAZALD1-DT KAZN KAZN-AS1 KBTBD11 KBTBD11-AS1 KBTBD11-OT1 KBTBD12 KBTBD2 KBTBD3 KBTBD4 KBTBD7 KCMF1 KCNA1 KCNA2 KCNA3
KCNA4 KCNA5 KCNA6 KCNA6-AS1 KCNAB1 KCNAB2 KCNAB3 KCNB1 KCNB2 KCNC1 KCNC3 KCNC4-DT KCND1 KCND2 KCNE2 KCNE3 KCNG1 KCNG3 KCNH1 KCNH2 KCNH3 KCNH4 KCNH5 KCNH6 KCNH8
KCNIP1 KCNIP2 KCNIP2-AS1 KCNIP3 KCNIP4 KCNJ10 KCNJ11 KCNJ14 KCNJ2 KCNJ2-AS1 KCNJ4 KCNJ5 KCNJ5-AS1 KCNJ6 KCNJ8 KCNJ9 KCNK1 KCNK10 KCNK12 KCNK13 KCNK15 KCNK2 KCNK3 KCNK5 KCNK6
KCNK9 KCNMA1 KCNMA1-AS2 KCNMB4 KCNN1 KCNN2 KCNN3 KCNN4 KCNQ1 KCNQ1OT1 KCNQ2 KCNQ3 KCNQ4 KCNQ5 KCNS3 KCNT1 KCNT2 KCNV1 KCP KCTD1 KCTD10 KCTD11 KCTD12 KCTD13 KCTD14
KCTD15 KCTD16 KCTD17 KCTD18 KCTD19 KCTD2 KCTD20 KCTD21 KCTD21-AS1 KCTD3 KCTD5 KCTD7 KCTD8 KCTD9 KDELR1 KDELR2 KDELR3 KDF1 KDM1A KDM1B KDM2A KDM2B KDM3A KDM3B KDM4A
KDM4B KDM4C KDM4D KDM5A KDM5B KDM5C KDM5D KDM6A KDM6B KDM7A KDM7A-DT KDM8 KDR KDSR KDSR-DT KEAP1 KGD4 KHDC1 KHDC1-AS1 KHDC4 KHDRBS1 KHDRBS3 KHK KHNYN KHSRP
KHSRPP1 KIAA0040 KIAA0232 KIAA0319 KIAA0319L KIAA0513 KIAA0586 KIAA0753 KIAA0825 KIAA0930 KIAA1143P2 KIAA1191 KIAA1217 KIAA1328 KIAA1549 KIAA1586 KIAA1671 KIAA1958 KIAA2013 KIDINS220 KIF11 KIF12 KIF13A KIF13B KIF14
KIF16B KIF17 KIF18A KIF18B KIF1A KIF1B KIF1C KIF20A KIF20B KIF21A KIF21B KIF22 KIF23 KIF23-AS1 KIF25 KIF26A KIF26B KIF26B-AS1 KIF27 KIF2A KIF2C KIF3A KIF3B KIF3C KIF4A
KIF4B KIF5A KIF5B KIF5C KIF6 KIF7 KIF9 KIFAP3 KIFBP KIFC1 KIFC2 KIFC3 KILH KIN KIR2DL1 KIR2DS4 KIR3DL2 KIRREL1 KIRREL3 KIRREL3-AS3 KISS1 KISS1R KIT KITLG KIZ
